# ZNF280C (zinc finger protein 280C)

Organism: Homo sapiens
Source: ChEA3 tissue library, urinary
Content: genes co-expressed with the factor in samples of this tissue

Co-expressed genes (300):
RBM26, ZBTB24, UTP15, SNRNP48, WDR3, ANAPC1, BCLAF1, THOC2, MCM8, U2SURP, DIS3, TCERG1, HBS1L, ZBTB33, WAPL, INTS7, FANCM, BLM, NOC3L, HAUS6, PHF6, UTP20, PAXIP1, NAA25, TBC1D31,
TAF2, GAPVD1, FANCD2, NAA15, TEX10, TTF2, EDRF1, TAF4B, ZUP1, KIF14, GMPS, HEATR1, MED12L, NCBP1, NKRF, KNL1, USP37, ZSCAN12, POLR3A, MPHOSPH9, RBL1, POLA1, SPRTN, CCP110, XPO1,
SASS6, BRCA2, SERBP1, IDE, NUP205, ZGRF1, TPR, CENPE, ALKBH8, EXO1, WDR44, AGTPBP1, PUS7, FANCB, NUP155, SENP1, GTF3C3, HEATR6, TXLNG, CPSF2, DNA2, RAPGEF6, DEPDC1, CCNT1, TOPBP1,
ENAH, TEX15, ZNF346, IARS1, NUP98, NUP88, APC, MTREX, LIN9, ZNF215, RLIM, HSF2, GPR180, SMC4, ZNF678, MCM10, BRIP1, RNGTT, CCDC138, SRPK1, CNOT1, NVL, AMD1, CHD1, DDX21,
NCR3LG1, CENPI, R3HDM1, ATP11C, SIX4, CEP295, MAP3K7, ANAPC7, GSTCD, INTS13, POLQ, SIMC1, WDR36, TGDS, IFT56, PTCD2, MTBP, KRR1, GREB1L, FIGNL1, PRMT3, CCDC15, RP3-468K18.6, ANAPC5, SUV39H2,
ZNF449, RPAP3, TMPO, VMA21, RFC5, KIF20B, CLCC1, XPO5, POLR3B, WDR76, GTF2H3, ZNF398, SCAF8, KIF18A, ZNF644, IPO11, RBM27, NUP153, RPGRIP1L, BORA, SGTB, CHUK, PPM1E, UTP14A, MAK16,
CIP2A, WDR75, SRSF1, PRPF40A, CKAP5, HELLS, STIL, LIN54, NPAT, ADAT2, POLR1B, RBM15, WDR12, DDX20, ZC3H14, PBRM1, DTL, UCHL5, QSER1, SCML2, RAD18, GEMIN5, AUNIP, TNPO1, TAF5,
DBF4, RFC3, GNL3L, NUP133, PAX3, PPAT, ZFR, CCNH, POLE2, XPOT, NAA16, G3BP1, MAP7D3, CEP83, NUP58, PARPBP, PRPF39, CKAP2, EXOC8, KIF11, KIF2A, PIBF1, TRA2B, RC3H2, CENPF,
SLC35G1, NUP43, STRBP, TIPIN, ERCC6L, ZRANB3, TRAPPC8, BUB3, SLC6A15, ZMYM1, QTRT2, SYCP2L, PRKDC, HDAC8, INTS8, VIRMA, CEP57L1, USP1, CEP85, NCAPD3, KIF24, RIF1, EPRS1, DHX9, SF3B3,
NUP50, CHD8, WDR43, GALNT13, TTK, IPO5, ORC2, BTAF1, SRSF10, CEP97, SRBD1, YARS1, DDX10, RPS6KB1, PRP4K, EXOSC2, CDC7, NCAPG, MTMR1, EPB41, STXBP5L, SLC35B4, CCDC18, TICRR, ZZZ3,
PALS2, POLR1A, TLK2, SP4, RBM41, FBXO30, KBTBD6, ZBTB11, MCM4, SLF1, IRS4, CTDSPL2, LATS1, RBBP4, PRKD3, CUL1, NEU3, BRCC3P1, RPRD1A, SCFD1, XPO4, DDIAS, UTP25, HEATR3, G2E3,
ATAD2, RBM12, PLK4, NOL11, CENPP, MINAR1, NUP160, ZNF887P, PDSS1, CCDC117, CDC27, KNTC1, NANP, IREB2, PDCD11, DCAF16, ABCE1, RIOK1, YTHDC2, SMC3, SLAIN1, CEP78, USP24, POU4F1, MED23
